# cell maturation

Organism: Mus musculus
Source: Gene Ontology annotations
Aspect: biological process
Evidence codes: IDA direct assay; IEA electronic annotation; IGI genetic interaction; IMP mutant phenotype; ISO sequence orthology

The cellular developmental process, independent of morphogenetic (shape) change, that is required for a specific cell to attain its fully functional state.

Genes annotated directly (54):
- Angptl8 (angiopoietin-like 8): acts upstream of or within, IMP (results in maturation of sperm) PMID:22569073
- Ascl1 (achaete-scute family bHLH transcription factor 1): acts upstream of or within, IMP PMID:16766700
- Axl (AXL receptor tyrosine kinase): involved in, IEA
- Bfsp1 (beaded filament structural protein 1, in lens-CP94): acts upstream of or within, IMP (occurs in lens fiber) PMID:18326727
- Bfsp2 (beaded filament structural protein 2, phakinin): acts upstream of or within, IMP (occurs in lens fiber) PMID:14985306; IMP (occurs in lens fiber) PMID:18326727
- Bhlha15 (basic helix-loop-helix family, member a15): acts upstream of or within, IMP (occurs in pancreas; results in maturation of acinar cell) PMID:15024058; IMP (occurs in islets of Langerhans; results in maturation of type B pancreatic cell) PMID:16423820
- Btk (Bruton agammaglobulinemia tyrosine kinase): acts upstream of or within, IMP (occurs in spleen; results in maturation of immature B cell) PMID:14734712; IMP (occurs in bone marrow; results in maturation of immature B cell) PMID:14734712
- Cbfb (core binding factor beta): acts upstream of or within, IMP (occurs in skeleton; results in maturation of chondrocyte) PMID:12434156
- Ccl19 (C-C motif chemokine ligand 19): involved in, IDA PMID:15845453
- Ccl21a (C-C motif chemokine ligand 21 (serine)): involved in, IDA PMID:15845453
- Cdan1 (codanin 1): acts upstream of or within, IMP (occurs in primitive erythroid progenitor) PMID:34234691
- Cebpa (CCAAT/enhancer binding protein alpha): acts upstream of or within, IMP (occurs in lung epithelium; results in maturation of epithelial cell of lung) PMID:16467360
- Cst5 (cystatin D): acts upstream of or within, IDA (results in maturation of chondrocyte) PMID:13679380
- Ctnnb1 (catenin beta 1): acts upstream of or within, IMP (results in maturation of chondrocyte) PMID:15576404; IDA PMID:17706960
- Epas1 (endothelial PAS domain protein 1): acts upstream of or within, IMP (occurs in lung epithelium; results in maturation of pulmonary alveolar epithelial cell) PMID:12053176
- Fance (Fanconi anemia, complementation group E): acts upstream of or within, IMP (occurs in germ cell; occurs in testis) PMID:27486799
- Fgfr1 (fibroblast growth factor receptor 1): acts upstream of or within, IMP (occurs in aorta; results in maturation of vascular associated smooth muscle cell) PMID:10373225
- Foxj1 (forkhead box J1): acts upstream of or within, IDA PMID:29452604; IMP PMID:29452604
- Fzd5 (frizzled class receptor 5): acts upstream of or within, IMP (occurs in small intestine crypt of lieberkuhn; results in maturation of paneth cell) PMID:15778706
- Galnt3 (polypeptide N-acetylgalactosaminyltransferase 3): acts upstream of or within, IMP PMID:25107907
- Gata2 (GATA binding protein 2): acts upstream of or within, IMP (occurs in pituitary gland; results in maturation of gonadtroph) PMID:16543408
- Gata3 (GATA binding protein 3): acts upstream of or within, IMP (results in maturation of natural killer cell) PMID:17082577
- Gba1 (glucosylceramidase beta 1): acts upstream of or within, IMP PMID:22665763
- Gdf11 (growth differentiation factor 11): acts upstream of or within, IMP (occurs in pancreas; results in maturation of type B pancreatic cell) PMID:15548585
- Ghrhr (growth hormone releasing hormone receptor): acts upstream of or within, IMP (occurs in adenohypophysis pars anterior; results in maturation of somatotropin secreting cell) PMID:2980124
- Hes1 (hes family bHLH transcription factor 1): acts upstream of or within, IGI with Hes5 (occurs in neural tube; results in maturation of radial glial cell) PMID:15496443
- Hes5 (hes family bHLH transcription factor 5): acts upstream of or within, IGI with Hes1 (occurs in neural tube; results in maturation of radial glial cell) PMID:15496443
- Id2 (inhibitor of DNA binding 2): acts upstream of or within, IMP (occurs in spleen; results in maturation of mature natural killer cell) PMID:17452521; IMP (occurs in bone marrow; results in maturation of mature natural killer cell) PMID:17452521
- Ier3ip1 (immediate early response 3 interacting protein 1): acts upstream of or within, IMP (occurs in type B pancreatic cell) PMID:36322741
- Ihh (Indian hedgehog): acts upstream of or within, IMP (results in maturation of chondrocyte) PMID:15576404
- Il15 (interleukin 15): acts upstream of or within, IGI with Tusc2 (results in maturation of natural killer cell) PMID:17318811
- Il21 (interleukin 21): involved in, IEA; ISO
- Kcnma1 (potassium large conductance calcium-activated channel, subfamily M, alpha member 1): acts upstream of or within, IMP (occurs in organ of Corti; results in maturation of cochlear outer hair cell) PMID:15328414; IMP (occurs in organ of Corti; results in maturation of Deiter's cell) PMID:15328414
- Kctd9 (potassium channel tetramerisation domain containing 9): acts upstream of or within, IMP (occurs in natural killer cell) PMID:31024568
- Kdr (kinase insert domain protein receptor): acts upstream of or within, IMP (occurs in lung; results in maturation of pulmonary alveolar epithelial cell) PMID:12053176
- Lcn6 (lipocalin 6): acts upstream of or within, IMP (occurs in sperm) PMID:29045572
- Lhx6 (LIM homeobox protein 6): acts upstream of or within, IMP (occurs in cerebral cortex; results in maturation of GABAergic neuron) PMID:17376969
- Neurog2 (neurogenin 2): acts upstream of or within, IMP PMID:16766700
- Nfix (nuclear factor I/X): acts upstream of or within, IMP PMID:29452604
- Pla2g3 (phospholipase A2, group III): acts upstream of or within, IMP (occurs in mast cell) PMID:28947740
- Plp1 (proteolipid protein (myelin) 1): acts upstream of or within, IMP (occurs in optic nerve; results in maturation of oligodendrocyte) PMID:11746780
- Pou2f2 (POU domain, class 2, transcription factor 2): acts upstream of or within, IMP PMID:14978099
- Pparg (peroxisome proliferator activated receptor gamma): involved in, ISO
- Pth1r (parathyroid hormone 1 receptor): acts upstream of or within, IMP (occurs in tibia cartilage condensation; results in maturation of hypertrophic chondrocyte) PMID:12194850; IMP (occurs in tibia; results in maturation of hypertrophic chondrocyte) PMID:12194850
- Ren1 (renin 1 structural): acts upstream of or within, IMP (occurs in juxtaglomerular complex; results in maturation of kidney granular cell) PMID:10617578
- Rfx3 (regulatory factor X, 3 (influences HLA class II expression)): involved in, IMP PMID:20413507
- Runx2 (runt related transcription factor 2): acts upstream of or within, IGI with Runx3 (results in maturation of chondrocyte) PMID:15107406; IMP (occurs in skeleton; results in maturation of osteoblast) PMID:15389629
- Runx3 (runt related transcription factor 3): acts upstream of or within, IGI with Runx2 (results in maturation of chondrocyte) PMID:15107406
- Rxra (retinoid X receptor alpha): involved in, IEA; ISO
- Sox10 (SRY (sex determining region Y)-box 10): acts upstream of or within, IGI with Sox8 (occurs in spinal cord; results in maturation of oligodendrocyte) PMID:15102707; IMP (occurs in spinal cord; results in maturation of oligodendrocyte) PMID:15102707
- Sox18 (SRY (sex determining region Y)-box 18): acts upstream of or within, IDA PMID:20228271
- Sox8 (SRY (sex determining region Y)-box 8): acts upstream of or within, IGI with Sox10 (occurs in spinal cord; results in maturation of oligodendrocyte) PMID:15102707; IMP (occurs in spinal cord; results in maturation of oligodendrocyte) PMID:15102707
- Tusc2 (tumor suppressor 2, mitochondrial calcium regulator): acts upstream of or within, IGI with Il15 (results in maturation of natural killer cell) PMID:17318811; IMP (occurs in liver; results in maturation of natural killer cell) PMID:17318811; IMP (occurs in spleen; results in maturation of natural killer cell) PMID:17318811; IMP (occurs in bone marrow; results in maturation of natural killer cell) PMID:17318811
- Vegfa (vascular endothelial growth factor A): acts upstream of or within, IMP (occurs in lung alveolus; results in maturation of pulmonary alveolar epithelial cell) PMID:12053176

Further genes annotated to more specific terms (171):
Pla2g10 Bloodlinc Nrcam Hif1a Fev Gpat4 Farp2 Zbtb7a Kdm1a Ereg Plek2 Slc22a14 Six3 Lsm14b Tut4 Spink1 Lgi4 B4galt5 Srrm4 Svs3a Rb1 Gja1 Hba-x Catsper4 Brca2
Ccr6 Gldn Slc26a3 Tut7 Pabpc1l Zmynd12 Abhd2 Hemgn Prkaca Zar1 Esr2 Catsperg2 Nfasc Dazl Xbp1 B4galt6 Akr1b1 Nppc Ccnb1 Plcb1 Tdrd5 Nemp1 Tdrkh Cftr Fam20c
Kcnb1 Tmigd1 C3 Catsper3 Pgr Pld6 App Dld Spg21 Semg1 Mos Washc5 Bap1 Ednra Catsperh P2rx5 Sclt1 Vsx1 Slfn14 Actl6b Rxfp2 Catsperd Ret Septin4 Adgrb3
Hoxa5 Efcab9 Catsperq Ropn1 Rac1 Tdrd7 Tdrd1 Mecp2 Tfcp2l1 Smim45 Cntnap2 Myoc Oosp2 Cdc25b Insl3 Ercc2 Washc1 Asb7 Nr4a2 Tal1 Catsper1 Pebp1 Foxo3 Cabyr G6pd2
Rec8 Ropn1l Klf2 Bsph1 Ythdf2 Fem1b Kcnip2 Fbxo5 Ptk2b Cdkn1c Bsph2 Zar1l Pde3a Ntrn4it1 C1qa Rab24 Scarf1 Epha8 Gnaq Rps6ka2 Pmp22 Klf1 Kcnq2 Defb1 Nrxn1
L3mbtl3 Calca Trip13 Kcne1 Dmc1 Pdgfb Ccdc39 Kcnq3 Fbxo41 Anks1 Catsperz Hoxb13 Cntn2 C1ql1 Rac2 Slco6c1 Abl2 Catspere2 Tdrd6 Capstert Rnd1 Akap5 Catspere1 Lrrc7 Diaph3
Pcsk4 Hdac6 Irx5 Tssk3 Ntn4 Iqcf1 Catsperb Foxa1 Sptbn4 Ank3 Catsper2 Npr2 Tmem79 G6pdx Heatr3 Slc26a6 Tgfb1 Cspg4 Edn1 Dlg2 Rnase9

Identifier: GO:0048469
Parent terms: is a cellular developmental process; is a anatomical structure maturation; part of cell development
Child terms with annotated genes: oocyte maturation (33); epithelial cell maturation (18); oocyte construction (6); osteoclast maturation (2); platelet maturation (1); neuron maturation (52); erythrocyte maturation (21); sperm capacitation (40)
